Organism: Homo sapiens
Source: Harmonizome dataset GO Molecular Function Annotations 2015
Set type: molecular function

Genes (7):
- NKTR (natural killer cell triggering receptor)
- PPIC (peptidylprolyl isomerase C)
- PPID (peptidylprolyl isomerase D)
- PPIE (peptidylprolyl isomerase E)
- PPIF (peptidylprolyl isomerase F)
- PPIG (peptidylprolyl isomerase G)
- PPIH (peptidylprolyl isomerase H)

Set: cyclosporin a binding
Interacting selectively and non-covalently with cyclosporin A, a cyclic undecapeptide that contains several N-methylated and unusual amino acids. (Gene Ontology, GO_0016018)
Link: http://amigo.geneontology.org/amigo/term/GO:0016018
